# dihydrocoumarin hydrolase activity

Organism: Rattus norvegicus
Source: Gene Ontology annotations
Aspect: molecular function
Evidence codes: IDA direct assay

Catalysis of the reaction: 3,4-dihydrocoumarin + H2O = 3-(2-hydroxyphenyl)propanoate + H+.

Genes annotated directly (1):
- Pon3 (paraoxonase 3): enables, IDA PMID:12946270

Identifier: GO:0047856
Synonyms: 3,4-dihydrocoumarin hydrolase activity; dihydrocoumarin lipase activity
Parent terms: is a carboxylic ester hydrolase activity
